# regulation of osteoblast differentiation

Organism: Canis lupus familiaris
Source: Gene Ontology annotations
Aspect: biological process
Evidence codes: IBA biological aspect of ancestor; IEA electronic annotation

Any process that modulates the frequency, rate or extent of osteoblast differentiation.

Genes annotated directly (1):
- NELL1 (neural EGFL like 1): involved in, IBA; IEA

Genes annotated directly: involved in, IEA (6):
- LRP5 (LDL receptor related protein 5)
- ATF4 (activating transcription factor 4)
- HEMGN (hemogen)
- UCMA (upper zone of growth plate and cartilage matrix associated)
- SNAI2 (snail family transcriptional repressor 2)
- PRKACA (protein kinase cAMP-activated catalytic subunit alpha)

Further genes annotated to more specific terms (58):
- ACVR1 (activin A receptor type 1)
- ATRAID (all-trans retinoic acid induced differentiation factor)
- BMP4 (bone morphogenetic protein 4)
- BMP7 (bone morphogenetic protein 7)
- BMPR1A (bone morphogenetic protein receptor type 1A)
- BMPR2 (bone morphogenetic protein receptor type 2)
- CCN1 (cellular communication network factor 1)
- CCN4 (cellular communication network factor 4)
- CDK6 (cyclin dependent kinase 6)
- CHRD (chordin)
- CITED1 (Cbp/p300 interacting transactivator with Glu/Asp rich carboxy-terminal domain 1)
- CNR2 (cannabinoid receptor 2)
- DDR2 (discoidin domain receptor tyrosine kinase 2)
- DLK1 (delta like non-canonical Notch ligand 1)
- DNAI3 (dynein axonemal intermediate chain 3)
- ERFE (erythroferrone)
- FBN2 (fibrillin 2)
- FBXO5 (F-box protein 5)
- FERMT2 (FERM domain containing kindlin 2)
- FFAR4 (free fatty acid receptor 4)
- FGF23 (fibroblast growth factor 23)
- FZD1 (frizzled class receptor 1)
- GDF10 (growth differentiation factor 10)
- GREM1 (gremlin 1, DAN family BMP antagonist)
- GSK3B (glycogen synthase kinase 3 beta)
- ILK (integrin linked kinase)
- IPO7 (importin 7)
- LIMD1 (LIM domain containing 1)
- LRP3 (LDL receptor related protein 3)
- LTF (lactotransferrin)
- NBR1 (NBR1 autophagy cargo receptor)
- NOCT (nocturnin)
- NOG (noggin)
- NOTCH1 (notch receptor 1)
- OXTR (oxytocin receptor)
- PRKD1 (protein kinase D1)
- PTEN (phosphatase and tensin homolog)
- RIOX1 (ribosomal oxygenase 1)
- RUNX2 (RUNX family transcription factor 2)
- SCUBE3 (signal peptide, CUB domain and EGF like domain containing 3)
- SKI (SKI proto-oncogene)
- SMAD5 (SMAD family member 5)
- SMAD6 (SMAD family member 6)
- SMURF1 (SMAD specific E3 ubiquitin protein ligase 1)
- SOX11 (SRY-box transcription factor 11)
- SOX9 (SRY-box transcription factor 9)
- SUCO (SUN domain containing ossification factor)
- TMEM119 (transmembrane protein 119)
- TMEM53 (transmembrane protein 53)
- TNF (tumor necrosis factor)
- TNFAIP6 (TNF alpha induced protein 6)
- TP63 (tumor protein p63)
- TWIST1 (twist family bHLH transcription factor 1)
- TWIST2 (twist family bHLH transcription factor 2)
- VEGFC (vascular endothelial growth factor C)
- WWTR1 (WW domain containing transcription regulator 1)
- YAP1 (Yes1 associated transcriptional regulator)
- ZHX3 (zinc fingers and homeoboxes 3)

Identifier: GO:0045667
Parent terms: is a regulation of cell differentiation
Regulates: regulates osteoblast differentiation
Child terms with annotated genes: negative regulation of osteoblast differentiation (27); positive regulation of osteoblast differentiation (33)
